# PPIE

Organism: Homo sapiens
Source: miEAA, NPInter mature

microRNAs (6):
hsa-miR-217-5p, hsa-miR-324-3p, hsa-miR-342-3p, hsa-miR-330-3p, hsa-miR-6835-3p, hsa-miR-766-3p
